Organism: Arabidopsis thaliana
Source: Gene Ontology annotations
Aspect: biological process
Evidence codes: IBA biological aspect of ancestor; IEA electronic annotation

Genes annotated directly (3):
- AT1G77840: involved in, IBA
- EIF3A: involved in, IBA; IEA
- AT1G36730: involved in, IBA

Genes annotated directly: involved in, IEA (20):
EIF3G2, EIF3C, EIF3K, TIF3B1, AT5G37475, AT3G02200, TIF3H1, AT2G46290, EIF2, EIF3G1, TRIP-1, EIF3B-2, TIF3C2, EIF3E, AT5G15610, AT1G66070, AT5G25754, AT5G25757, AT4G20980, AT5G44320

GO term: formation of cytoplasmic translation initiation complex
Joining of the large ribosomal subunit with the translation preinitiation complex, with release of IF2/eIF2 and IF3/eIF3 or IF5B/eIF5B. This leaves the functional ribosome at the AUG, with the methionyl/formyl-methionyl-tRNA positioned at the P site.
Identifier: GO:0001732
Synonyms: cytoplasmic translation initiation complex assembly
Parent terms: is a protein-RNA complex assembly; part of cytoplasmic translational initiation
